Gene list: Eukaryotic Translation Elongation
Species: Homo sapiens
Database: Harmonizome dataset Reactome Pathways 2014
Link: http://www.reactome.org/PathwayBrowser/#/R-HSA-156842
Set type: pathway

Genes (89):
EEF1A1, EEF1A1P5, EEF1A2, EEF1B2, EEF1D, EEF1G, EEF2, FAU, RPL10, RPL10A, RPL11, RPL12, RPL13, RPL13A, RPL14, RPL15, RPL17, RPL18, RPL18A, RPL19, RPL21, RPL22, RPL23, RPL23A, RPL24,
RPL26, RPL26L1, RPL27, RPL27A, RPL28, RPL29, RPL3, RPL30, RPL31, RPL32, RPL34, RPL35, RPL35A, RPL36, RPL36A, RPL37, RPL37A, RPL38, RPL39, RPL3L, RPL4, RPL41, RPL5, RPL6, RPL7,
RPL7A, RPL8, RPL9, RPLP0, RPLP1, RPLP2, RPS10, RPS11, RPS12, RPS13, RPS14, RPS15, RPS15A, RPS16, RPS17, RPS18, RPS19, RPS2, RPS20, RPS21, RPS23, RPS24, RPS25, RPS26, RPS27,
RPS27A, RPS28, RPS29, RPS3, RPS3A, RPS4X, RPS4Y1, RPS5, RPS6, RPS7, RPS8, RPS9, RPSA, UBA52
